microRNA set: rhythmic synaptic transmission (GO:0060024)
Species: Rattus norvegicus
Database: miEAA, GO Annotations indirect mature

microRNAs (9):
- rno-miR-132-3p
- rno-miR-144-3p
- rno-miR-21-3p
- rno-miR-21-5p
- rno-miR-212-3p
- rno-miR-216a-5p
- rno-miR-26a-5p
- rno-miR-26b-5p
- rno-miR-351-5p
